# ICD10:D644

Organism: Homo sapiens
Source: DISEASES (Jensen lab), knowledge channel; confidence from 1 to 5

Genes annotated directly (3):
- HBB (hemoglobin subunit beta): confidence 4, UniProtKB-KW
- LPIN2 (lipin 2): confidence 4, UniProtKB-KW
- VPS4A (vacuolar protein sorting 4 homolog A): confidence 4, UniProtKB-KW

Genes annotated directly: confidence 5, MedlinePlus | confidence 4, UniProtKB-KW (6):
- SEC23B (SEC23 homolog B, COPII component)
- CDAN1 (codanin 1)
- CDIN1 (CDAN1 interacting nuclease 1)
- KIF23 (kinesin family member 23)
- KLF1 (KLF transcription factor 1)
- RACGAP1 (Rac GTPase activating protein 1)
